# congenital disorder of glycosylation Ij

Organism: Danio rerio
Source: Alliance of Genome Resources disease annotations
Evidence codes: IEA electronic annotation

A congenital disorder of glycosylation I that is characterized by hypotonia, intractable seizures, developmental delay, microcephaly and severe fetal hypokinesia and has material basis in homozygous or compound heterozygous mutation in the DPAGT1 gene, which encodes UDP-GlcNAc:dolichyl-phosphate N-acetylglucosamine phosphotransferase, on chromosome 11q23.

Associated genes (1):
- dpagt1 (dolichyl-phosphate N-acetylglucosaminephosphotransferase 1): implicated via orthology, IEA based on Alg7 (Dme), DPAGT1 (Hsa)

Identifier: DOID:0080562
Synonyms: CDG1J; CDG Ij; CDGIj; congenital disorder of glycosylation 1j; congenital disorder of glycosylation type 1J; congenital disorder of glycosylation, type IJ
Parent terms: is a congenital disorder of glycosylation type I; is a autosomal recessive disease
